Relations of Homo sapiens MEA1 in MSigDB transcription factor motif sets, through Pathway Commons

MEA1 has its expression controlled by ELK1; FOXF2; GATA1; HIF1A; MAZ; MYC; NR3C1; PAX4; SP1; TEAD1; TFCP2; TFDP1; ZIC2; ZIC3.